Gene list: regulation of response to reactive oxygen species
Species: Homo sapiens
Database: Harmonizome dataset GO Biological Process Annotations
Description: Any process that modulates the frequency, rate or extent of response to reactive oxygen species. (Gene Ontology, GO_1901031)
Link: http://amigo.geneontology.org/amigo/term/GO:1901031
Set type: biological process
Association: gene-biological process associations from curated gene annotations
Measurement: association by literature curation

Genes (23):
- BMP7 (bone morphogenetic protein 7)
- CD36 (CD36 molecule (CD36 blood group))
- FBLN5 (fibulin 5)
- GPR37 (G protein-coupled receptor 37)
- GPR37L1 (G protein-coupled receptor 37 like 1)
- HDAC6 (histone deacetylase 6)
- HEBP2 (heme binding protein 2)
- HGF (hepatocyte growth factor)
- HP (haptoglobin)
- LRRK2 (leucine rich repeat kinase 2)
- MET (MET proto-oncogene, receptor tyrosine kinase)
- NFE2L2 (NFE2 like bZIP transcription factor 2)
- PARK7 (Parkinsonism associated deglycase)
- PINK1 (PTEN induced kinase 1)
- PYCR1 (pyrroline-5-carboxylate reductase 1)
- RACK1 (receptor for activated C kinase 1)
- SESN1 (sestrin 1)
- SESN2 (sestrin 2)
- SESN3 (sestrin 3)
- SNCA (synuclein alpha)
- STK26 (serine/threonine kinase 26)
- SZT2 (SZT2 subunit of KICSTOR complex)
- TXN (thioredoxin)
